Organism: Homo sapiens
Source: Gene Ontology annotations
Aspect: molecular function
Evidence codes: IBA biological aspect of ancestor; IDA direct assay; IEA electronic annotation; IMP mutant phenotype; IPI physical interaction; ISS sequence or structural similarity; NAS non-traceable author statement; TAS traceable author statement

Genes annotated directly (20):
- APC (APC regulator of Wnt signaling pathway): enables, IPI with UniProtKB:A0A0D9RCF4 PMID:28057765
- ATMIN (ATM interactor): enables, IPI with DYNLL1 PMID:22167198
- BICD1 (BICD cargo adaptor 1): enables, IDA PMID:12447383; IEA; IBA
- BICD2 (BICD cargo adaptor 2): enables, IEA; ISS; IBA
- CENPF (centromere protein F): enables, IDA PMID:12974617; IEA; IBA
- DCTN6 (dynactin subunit 6): enables, IBA; IEA
- DNAAF1: enables, IMP PMID:18385425; IBA
- DNAAF8: enables, IEA; ISS
- GPSM2 (G protein signaling modulator 2): enables, IDA PMID:22327364
- GSK3B (glycogen synthase kinase 3 beta): enables, IEA
- HDAC6 (histone deacetylase 6): enables, IDA PMID:14675537
- KASH5 (KASH domain containing 5): enables, IBA; IEA
- KATNB1 (katanin regulatory subunit B1): enables, IEA
- NEFH (neurofilament heavy chain): enables, TAS PMID:17498690
- NUMA1 (nuclear mitotic apparatus protein 1): enables, IDA PMID:10811826; IDA PMID:17172455; IDA PMID:22327364; IDA PMID:23027904; 1 more
- PAFAH1B1 (platelet activating factor acetylhydrolase 1b regulatory subunit 1): enables, IDA PMID:11889140; IEA
- RAB29 (RAB29, member RAS oncogene family): enables, IDA (occurs in T cell) PMID:26021297
- SMC3 (structural maintenance of chromosomes 3): enables, IDA PMID:11590136
- SNCA (synuclein alpha): enables, IPI with UniProtKB:Q5XIL8 PMID:16176937
- TPR (translocated promoter region, nuclear basket protein): enables, IDA PMID:20133940

Genes annotated directly: enables, ISS (4):
CFAP73 FMR1 PPP1R42 CFAP100

Complexes and other annotated entities (5):
- FTS-Hook-FHIP cargo adaptor complex, FHIP1A-HOOK1/3 variant: enables, NAS PMID:34882091
- FTS-Hook-FHIP cargo adaptor complex, FHIP1B-HOOK1/3 variant: enables, NAS PMID:34882091
- FTS-Hook-FHIP cargo adaptor complex, FHIP2A-HOOK2 variant: enables, NAS PMID:34882091
- FTS-Hook-FHIP cargo adaptor complex, FHIP2B-HOOK1/2/3 variant: enables, NAS PMID:34882091
- GNAI1-GPSM2-NUMA1, spindle orientation complex: enables, NAS PMID:23921553

GO term: dynein complex binding
Binding to a dynein complex, a protein complex that contains two or three dynein heavy chains and several light chains, and has microtubule motor activity.
Identifier: GO:0070840
Parent terms: is a protein-containing complex binding
